Organism: Homo sapiens
Source: Enrichr library Rummagene signatures
Set type: gene sets mined from supplementary tables of open-access papers
Resource: https://rummagene.com/

Labelled up (397):
MRTFB, MRPS6, SPRR2B, VMP1, PLEKHA1, TMEM45A, HSCB, ANKRD17, CLEC4A, SH2D1B, CPA3, FFAR2, EXT1, RAPH1, SPRR2D, POLK, DTX4, PSG8, FOXN3, CXCL5, FGL2, IRS1, CALB1, UPP1, DCAF6,
MYO9A, CEACAM7, GPR183, SPRR3, PLEK, SCFD1, HS6ST2, KRT24, RGS18, FCGR3B, TRAPPC10, ABI1, CLCA4, ALOX5AP, CYBB, TRPM7, CSF2RB, FERMT1, CD93, ACTR3, HRH1, DLG1, GPRC5A, H1-0, STRN,
COX20, KRT6A, ITGB8, PLEKHA5, GNAI1, ADNP, PPP1R12A, PTPRK, VCPKMT, CAVIN2, WDFY1, ALDH1A3, DUSP10, FOXP1, RAPGEF6, LITAF, PLAG1, ECHDC3, HDAC9, CYSLTR1, OSM, GCNT3, RGS2, TMEM131L, RNF149,
PLAGL1, PLSCR1, AIM2, ZFAND5, FGFBP1, PRELID2, GRAMD2B, NDRG1, MTHFD2, IL19, H3C2, MECOM, PIAS1, PRKRA, AREG, LNPEP, RNF152, PUM2, SPINK5, ESR1, NFAT5, CD274, SPRR2E, ACAA2, FCGR2A,
IGSF6, MAN2A1, SCEL, ELOVL6, XBP1, EPHA4, ST6GAL1, MFAP3L, TFF1, TAGAP, KRT6C, PSIP1, METTL9, CD44, SLC16A14, MLLT10, RHOH, H2BC13, RLIM, HPSE, SERTAD3, SERPINB4, TMCC3, GULP1, TCIM,
SLC26A4, RRM2, BCL2L15, HNRNPA1L2, CPA4, RPS6KA3, SOX7, CD53, HNRNPA1L3, PTPRJ, EVA1C, LTV1, IFRD1, GOLM2, LIPM, FRMD4B, DSG3, FCGR3A, FZD8, H3C13, NT5C2, FAR1, ID1, MED6, HSD11B1,
CD177, CDYL, G0S2, MMP13, PSG7, XPO4, HK2, MFF, TTC13, VCL, HYCC1, SPRR1A, PYHIN1, SLC19A2, WIPF1, LGI1, HSPA13, CLCA2, CRIM1, SLC2A14, EVI2B, KAT6A, GZMB, CXCL6, PSG9,
PTGS2, PGM2, SOSTDC1, SPRR2G, FKBP14, CCNE2, GNE, TGFBR2, FCGBP, PDE4B, S100A9, MYOT, HCAR2, LY6D, MUC2, OFD1, MALL, PLEKHH1, LYN, CA2, EGR3, UBE2E3, MAP2, BCAS3, ARHGEF7,
PTPRC, LCP2, ADM, OVOL1, RBPMS, CREB1, MAN1A1, DSC2, SMURF2, SLC25A37, KRT23, SPRR2F, RAB27B, MMP1, NPEPPS, USP25, H2AC8, KMT2C, SLC12A2, FOS, CXCL10, MYOF, TNFSF13B, CDKN2A, LYPD3,
NEDD4L, PAPLN, MPPED2, SLC7A11, EREG, GJA1, H1-2, GFPT1, CD55, FEM1A, ZNF880, MKNK1, SYNJ1, MBNL2, LY96, MRC1, PSG1, MNDA, PTHLH, GPBP1L1, PTEN, AKR1B10, SACK1D, CD69, ACACA,
ALDH3B2, H2AC4, DPP4, CEACAM1, ARHGAP15, IFNGR1, NAMPT, CUX1, BLNK, CEACAM5, PTPRE, OAS1, TOP2B, YEATS2, GZMH, HBEGF, TYRP1, AGAP1, SCD, RNF19A, SNX16, CCN1, ACTN4, ADGRL2, PDZD2,
GALNT7, SERPINA3, MMP12, CCR1, ATRX, ZSWIM6, SSH2, PSG6, SDR16C5, SLC35G2, IGF1R, SRPX, SLC6A14, ATP10B, REL, TCERG1, S100A8, POU2F3, DOCK8, TUBGCP3, WNT5A, BCL2A1, ECHDC1, CDKN2B, PRDM1,
PSG3, ZNF638, NR3C1, TCF12, USP3, TPM4, PARP14, ZNF532, MAML2, HNRNPA1, SERPINB13, PSG4, RARRES1, PLAT, SLA, VSIR, CAV1, HSPB8, FLI1, SLC35C1, IL1R1, ITSN1, IL1B, TAF11, SLC16A4,
PIAS2, VNN1, PXDN, GRHL3, DENND11, EIF4G3, SMURF1, KRT14, CTSC, SLC2A3, CYTIP, B4GALT5, IFNGR2, AQP9, WFDC2, SNRPA1, FRMD6, SLC35A3, DKK1, HNRNPD, DSC3, CLDN1, SERPINB3, PBK, H3C15,
AMD1, LIMA1, CAV2, CD36, PRKAG2, CDC42, IGFBP3, RGS13, PRKCH, H3C14, KRT13, SPRR2A, SOX9, ETS2, HMGCS1, FNBP1L, PPP3CA, AKR1B15, LEMD1, CHPT1, INSIG1, NRDC, CEP55, LIMK2, CAST,
EXOC4, TRIB2, CEACAM6, PHACTR2, SLC16A7, CAMK2D, SERPINE2, SERPINB2, IL1R2, CXCR2, KLHL29, FGG, PAM, CFLAR, TUBD1, RUNX2, SAMD12, DENND4A, HCAR3, CXCR4, KRT6B, ANO1

Gene list: PMC3637641-1465-9921-14-38-S4.xlsx-CLARKE NASAL UP-REG-Unnamed 1
Study: PMC3637641
